Organism: Candida dubliniensis CD36
Source: Gene Ontology annotations
Aspect: biological process
Evidence codes: IEA electronic annotation

Genes annotated directly (3):
- PDE1 (3',5'-cyclic-nucleotide phosphodiesterase PDE1): acts upstream of or within, IEA
- CLB2 (B-type cyclin): acts upstream of or within, IEA
- CLB4 (B-type cyclin): acts upstream of or within, IEA

Further genes annotated to more specific terms (6):
BUB1, CD36_65610, IPL1, MAD2, MEC1, RAD53

GO term: negative regulation of meiotic cell cycle
Any process that stops, prevents or reduces the rate or extent of progression through the meiotic cell cycle.
Identifier: GO:0051447
Synonyms: down regulation of progression through meiotic cell cycle; down-regulation of progression through meiotic cell cycle; downregulation of progression through meiotic cell cycle; negative regulation of meiotic cell cycle progression; negative regulation of progression through meiotic cell cycle
Parent terms: is a negative regulation of cell cycle; is a regulation of meiotic cell cycle; is a negative regulation of reproductive process
Regulates: negatively regulates meiotic cell cycle
Child terms with annotated genes: negative regulation of sexual sporulation resulting in formation of a cellular spore (2); negative regulation of meiotic nuclear division (3); negative regulation of meiotic cell cycle phase transition (6)
